Organism: Caenorhabditis elegans
Source: Gene Ontology annotations
Aspect: molecular function
Evidence codes: IBA biological aspect of ancestor; IDA direct assay; IEA electronic annotation; ISS sequence or structural similarity; NAS non-traceable author statement; TAS traceable author statement

Genes annotated directly (14):
- mtl-1 (Metallothionein-1): enables, IDA PMID:20553489
- ggtb-1 (putative geranylgeranyl transferase type-2 subunit beta): enables, ISS
- unc-98: enables, TAS PMID:12808046
- nos-2 (Nanos-type domain-containing protein): enables, ISS PMID:10518502
- ZC373.5 (putative methylthioribulose-1-phosphate dehydratase): enables, ISS; IEA
- F46B6.12 (UPF0587 protein F46B6.12): enables, ISS; IBA
- mtl-2 (Metallothionein-2): enables, IDA PMID:20553489
- valv-1 (Cysteine-rich protein 1): enables, ISS PMID:18384766
- exc-9 (Cysteine-rich protein 1): enables, ISS PMID:18384766
- sod-4 (Extracellular superoxide dismutase;Superoxide dismutase): enables, ISS
- nep-2 (Neprilysin-2): enables, TAS PMID:20929849
- cep-1 (Transcription factor cep-1): enables, IDA PMID:17581633; ISS PMID:15242600
- hizr-1: enables, IDA PMID:28095401; IEA
- app-1 (Xaa-Pro aminopeptidase app-1): enables, IDA PMID:11606206

Genes annotated directly: enables, IEA (543):
nhr-137, rpc-11, nhr-187, ncl-1, nhr-31, nas-5, nhr-84, nhr-178, nhr-63, bra-2, nas-2, odr-7, F40F12.9, nhr-39, nhr-180, nhr-275, ZK1058.3, nhr-60, nhr-177, nhr-69, nhr-91, nhr-81, nhr-161, nhr-43, Y49F6B.9,
nhr-3, lin-11, glh-2, coq-4, F43C11.7, ZK632.4, nhr-135, nhr-291, sqst-5, nhr-126, cah-2, ZK1240.8, nhr-42, nhr-228, nhr-165, trip-4, glh-4, nhr-210, B0281.3, nhr-286, nhr-243, smg-2, ceh-14, nhr-78, sws-1,
C28G1.6, nhr-155, nhr-198, Y59C2A.1, repo-1, wbp-4, set-23, W03F9.1, aars-2, znfx-1, nhr-20, nhr-123, sacy-1, nhr-45, nhr-44, Y47G6A.19, elt-3, nhr-54, nhr-186, nas-18, zhit-2, nhr-233, F53A3.7, nhr-100, pam-1,
nhr-290, nhr-272, nhr-281, nhr-256, nhr-132, nas-25, siah-1, nhr-251, zfh-2, anp-1, toh-1, ZK1240.3, nhr-172, sluh-7, nhr-150, gon-1, nas-29, ltah-1.2, npp-27, nhr-133, nhr-18, F14F9.4, nhr-108, top-3A, usp-39,
arc-1, tra-1, nhr-41, nhr-37, cdd-1, nhr-131, nhr-149, egc-2, nhr-64, nhr-120, nhr-236, nhr-260, nas-27, nhr-66, R04B5.6, nhr-199, end-1, ubr-4, nfx-1, prkl-1, marc-5, nhr-22, C26B9.6, F07E5.5, daf-12,
F43C11.8, marc-2, nhr-221, nas-16, nhr-170, nas-3, nhr-141, nhr-53, rcs-1, nhr-148, nhr-257, elt-1, nhr-270, nas-22, nhr-82, nhr-52, D2063.1, zmp-6, nhr-70, nhr-183, C17H11.6, nhr-213, nhl-2, lin-41, nhr-8,
nhr-109, nhr-26, egl-21, marc-3, T22C1.1, nhr-264, nhr-55, nhr-269, ZK1240.2, nhr-147, ears-2, nhr-184, nhr-46, ari-1.2, nhr-185, nas-8, nhr-271, C05C8.7, nhr-197, nhr-204, nhr-189, nhr-181, dnj-17, T06A4.1, nhr-125,
nhr-56, Y42A5A.1, nhr-115, nhr-242, nhr-62, M18.6, set-11, nhr-157, glh-1, ari-2, F14F9.3, nhr-36, nhr-134, nhr-30, sma-9, zhit-3, tes-1, nhr-129, C10E2.2, nhr-226, cah-3, nhr-73, nhr-35, zhit-1, nhr-15,
dnpp-1, nos-1, sir-2.2, nhr-12, prp-9, nhr-230, sec-23, nhr-16, parp-1, nhr-234, usp-3, nhr-49, nhr-202, nhr-196, nhr-1, nhr-253, nhr-122, ZK1240.1, marc-1, adh-1, nhr-67, F02D8.4, aars-1, nas-23, nhr-222,
nhr-40, nhr-152, marc-6, nhr-128, med-1, nas-4, nhr-267, apn-1, nape-2, F10G7.10, nhr-139, nhr-145, prx-10, nas-17, nhr-227, med-2, nhr-103, F56D2.2, nas-15, spt-4, pdr-1, nhr-111, fax-1, pole-1, nhr-143,
nhr-61, nhr-223, nhr-96, gldi-4, rbpl-1, nhr-93, cdd-2, nas-30, nhr-142, F37B4.10, R08B4.3, ZK1248.11, aip-1, M110.3, zmp-2, nhr-182, lim-9, nhr-58, marc-4, nhr-212, nhr-207, nhr-99, rpb-9, F02C12.1, ltah-1.1,
Y50D7A.13, nhl-3, suro-1, C55A6.1, K07C5.3, dpy-31, rbx-2, nhr-138, sqst-3, nhr-90, nas-1, nhr-274, nhr-11, zmp-1, nhr-57, nhr-116, egl-18, nhr-59, Y58A7A.4, sir-2.3, nhr-158, nhr-104, cah-5, nhr-74, T16G12.1,
hda-6, nhr-101, nhr-225, F47G9.4, nhr-106, nhr-76, rpm-1, apc-11, bca-2, W01A8.6, nhr-89, JC8.4, ZK1240.9, dre-1, znf-622, R03G8.6, usp-5, nhr-19, lin-28, gtf-2H2C, ZK945.4, nhr-232, nas-21, nhr-174, nas-12,
nhr-25, nhr-190, nhr-79, nhr-277, nhr-110, nhr-168, nhr-273, snu-23, nhr-153, nhr-261, rbx-1, ada-2, zfr-1, nhr-208, cah-6, nas-13, metr-1, mstr-1, nhr-268, nhr-262, nhr-209, Y75B8A.6, nhr-252, nhr-21, nhr-77,
elt-4, ztf-11, ccpp-6, nhr-47, ubr-5, ari-1.1, nhr-239, sodh-2, nhr-237, nhr-7, K08D12.3, nhr-121, Y57A10A.31, cpsf-4, nhr-193, nhr-229, nhr-130, nhr-50, rnf-145, glh-3, trf-1, nhr-112, nhr-265, nhr-154, spg-7,
nhr-238, nhr-179, nhr-175, nhr-113, nhr-205, end-3, nas-9, rpb-12, cpd-1, nhr-80, nhr-27, nhr-159, nhr-72, nhr-118, nhr-164, snrp-3, nhr-192, nhr-114, nhr-71, nhr-241, trim-21, ari-1.3, nas-24, nhr-17, nhr-48,
nhr-166, sel-13, nhr-94, nhr-162, dpt-1, nhr-28, madd-2, nas-7, nhr-247, nhr-98, nhr-188, nhr-140, nhr-146, Y105E8A.14, pkc-2, cid-1, nas-20, nhr-231, unc-55, B0546.3, nhr-176, nhr-4, nhr-136, F56D2.5, nhr-32,
T06A4.3, nhr-92, nhr-38, Y18H1A.9, prx-2, nhr-23, sqst-2, nhr-68, nas-37, nhr-169, elt-2, nas-38, nhr-2, nas-36, T12E12.6, nhr-9, ZK1240.5, ebax-1, nhr-255, nhr-219, dyb-1, T24H10.1, ZK1240.6, nas-14, zmp-5,
cah-4, nhr-88, ZK643.2, nhr-217, nhr-6, cpd-2, nhr-201, F26F12.3, nas-6, Y67D8C.9, nas-31, rpoa-12, bra-1, nhr-156, nhr-163, nas-32, ZC434.9, nhr-87, cah-1, prx-12, nhr-97, fntb-1, nhr-285, nas-19, nhr-203,
rabx-5, F49B2.6, nhr-5, nhr-171, met-2, nhr-195, nhr-276, Y58A7A.3, nhr-254, Y19D10A.6, dpr-1, gei-17, nhr-127, nas-11, ari-1.4, brap-2, taf-2, nhr-119, hch-1, nape-1, zmp-3, ccpp-1, zmp-4, nhr-95, nas-10,
bca-1, nhr-216, nhr-14, elt-7, sqst-1, ubr-1, nhr-206, ZK970.8, nhr-10, nas-39, nhr-167, nhr-13, R04B5.5, nhr-173, K02F6.1, nhr-258, nhr-34, nhr-85, nhr-124, nhr-218, nas-33, nhr-102, nhr-86, fbxo-11.2, AC3.5,
elt-6, cbp-1, mstr-2, nhr-214, nhr-211, sqst-4, nhr-248, nas-28, nhr-51, sex-1, nhr-65, C32D5.11, nhr-283, dys-1, C02B8.6, sfa-1, kcmf-1, nhr-245

Genes annotated directly: enables, IBA (16):
Y22D7AL.15, H27A22.1, C08E8.1, C24B5.4, F16F9.1, chp-1, Y40H7A.11, F36G3.3, Y87G2A.18, Y37D8A.6, Y37D8A.26, Y37D8A.8, B0348.1, B0348.2, Y87G2A.19, Y41C4A.11

Genes annotated directly: enables, IEA; IBA (5):
- adh-5 (Alcohol dehydrogenase class-3)
- rpb-10 (DNA-directed RNA polymerases I, II, and III subunit RPABC5)
- rps-29 (Small ribosomal subunit protein uS14)
- sec-24.1 (Protein transport protein Sec24C)
- sec-24.2 (uncharacterized protein)

Complexes and other annotated entities (1):
- Rde-10/Rde-11 complex: enables, NAS PMID:22508728

GO term: zinc ion binding
Binding to a zinc ion (Zn).
Identifier: GO:0008270
Synonyms: zinc binding; Zn binding
Parent terms: is a transition metal ion binding
